Organism: Homo sapiens
Source: Rat Genome Database disease ontology annotations
Evidence codes: ISO sequence orthology

Genes annotated directly (1):
- HP (haptoglobin): ISO PMID:21388634

Disease: pasteurellosis
A primary bacterial infectious disease that results in systemic infection, has material basis in Pasteurella multocida, which is transmitted by animal bite, scratch, or lick. The infection has symptom joint pain has symptom fever, has symptom rigors, has symptom pneumonia, has symptom meningeal irritation, and has symptom tachycardia.
Identifier: DOID:11055
Synonyms: pasteurella infection; pasteurella infections; pasteurella infectious disease; pasteurelloses
Parent terms: is a primary bacterial infectious disease; is a Pasteurellaceae Infections
